Organism: Xenopus tropicalis
Source: Alliance of Genome Resources disease annotations
Evidence codes: IEA electronic annotation

Associated genes (1):
- stat4 (signal transducer and activator of transcription 4): marker via orthology, IEA based on STAT4 (Hsa)

Disease: Sezary's disease
A form of cutaneous T-cell lymphoma manifested by generalized exfoliative ERYTHRODERMA; PRURITUS; peripheral lymphadenopathy, and abnormal hyperchromatic mononuclear (cerebriform) cells in the skin, LYMPH NODES, and peripheral blood (Sezary cells).
Identifier: DOID:8541
Synonyms: Sezary's lymphoma; Sezary disease; Sezary erythroderma; Sezary Lymphoma; Sezary syndrome
Parent terms: is a primary cutaneous T-cell non-Hodgkin lymphoma
